Organism: Homo sapiens
Source: Harmonizome dataset HMDB Metabolites of Enzymes
Set type: metabolite
Association: protein-metabolite associations by manual literature curation
Measurement: association by literature curation

Genes (34):
MOGAT1, PNPLA3, P4HB, CPT1B, PNLIP, APOA5, CETP, PLB1, LIPC, CPT2, APOE, MOGAT3, APOB, CEL, LIPA, SLC27A1, MTTP, LIPE, CES1, PNLIPRP1, PNLIPRP2, PNPLA4, DGAT1, MGLL, CPT1A,
LIPF, APOA4, LPL, DGAT2, CD36, APOC3, MOGAT2, APOA1, LIPG

Set: TG(22:0/22:5(4Z,7Z,10Z,13Z,16Z)/22:6(4Z,7Z,10Z,13Z,16Z,19Z))
Link: http://www.hmdb.ca/metabolites/HMDB46829
